Organism: Drosophila melanogaster
Source: TFLink, small- and large-scale evidence

Targets (1190):
cher, CG13414, CG10467, p120ctn-RA, Ercc1, CG15892, CG15019, sip2-RD, Sumo, CG8353, CG32115, CG7322, CG42391, AspRS-m, CG45089, 3, hop, SamDC, CG3894, l(3)82Fd-RG, Kif3C, CG17233, CG10365, CG7943, Oatp30B-RC,
GatC, Rab11, Cog3, CG11035, CG4586, aru, Nsun5, ND-24, lolal, Hrd3, CG11771, eIF3c, mthl1, Idgf6, CG1092, CG2694, Fkbp14, Ddx1, Caf1-180, CG14200, Rab11-RB, Irc, Gk1, PRL-1, Sp212,
frj, Rheb, CG6299, CG42389-RG, CG14641, Trmt6, ND-MNLL, CG8372, CG11601, CG10555, orb, ras, nrv1, CG10274, p38a, CG11367, mthl5, Srp14, Syt14, alpha-Man-Ib, EloB, wmd, Tpt, CG4558, Wdr33,
CG32425, Sec23, CG6294, Rab18, Plap, SMC6, CG14450-RA, Pak, psidin, E(spl)m3-HLH, Mec2, CG15160, Ide, Vps2, ArfGAP3, rux, MED21, CG12106, CG32554, Hexo1, Debcl, e(y)2b, CG5946, Nbr, CG17712,
jigr1, Fbw5, l(1)G0196, Ptpmeg2, orb2, CG31188, RpS6, Prp19, Usp16-45, Eogt, CG14223, CG33932, CG15211, Fatp1, Coq7, Hcf, Unc-76, E(z), CG8320, BcDNA:LD21794, CG3529, Adar, Cdk12, CG32772, CG18259,
CG32221, stx, krz, CG11168, spoon, SAK, spict, CG10077, CG12379, p115, qtc, Fum1, CycH-RA, CG2246, CG12929-RB, ATPsynbeta, RpL10, Tdrd3, for, CG31937-RA, CG33714-RA, CG7879, Gprk1, RpL35, Pgant1,
su(Hw), CG8043, CG2202, Fpgs1, CG3961, Chc, CG3309, CG7546, CG4658, cv, Hsp27, Agps, Cyp6u1, CG31120-RB, CG6178, cathD, CG15465, CG5439, dap, Pp2C1, IntS2, Npc2a, Tfb1, MSBP, Xe7,
Polr2C, Reck, dlp, abitram, DnaJ-H-RB, Pde11, unc-13, swa, CG14796-RA, Grip71, upSET, Fur1, CG1463, sdt, SMC2, Prestin-RA, CG17002, Pdrg1, Torsin, ND-49, ATP7, UbcE2H, sowah, Rpn11, mtgo,
Oseg1, Lip4, sloth2, Lap1, Icmt, cactin, CG13372, Rrp40, Rich, CG17768, C3G, CG12204, CG10602, CG17754, CG9636, pod1, CG43783, CG2186, CG5846, aph-1, PMCA, dob, Asph, cin, p120ctn,
Prestin, CG3156, CG14435, frtz, ND-30, CG32377-RA, spn-B, Vha13, CG15891-RA, Spt3, CG3009, CG11597, mRpS25, CG10962, Rtnl1-RD, Setd3, alt, SNRPG, Tmep, RpS26, GNBP3, Tpc1, Sse, Cyp310a1, CG5162,
lin, Dus2, orb-RD, CG31937, plexA-RB, msb1l, Argk1, CG41378-RA, CG11964, CycH, nop5, vimar, CG9338, Gbs-70E, AOX3, RhoU, p24-1, HUWE1, mkg-p, elgi, Kat60, Pal1, CG17691-RA, spri, Prps,
Sac1, CG5757, CG41623-RA, CG14527-RA, retm, Sfmbt, CG11360, rtv, dsx, CG7889, Mad, Pis, CG31807, HmgZ, numb, CG12929-RA, CG14442-RA, Rad51D, homer-RB, pho, TppII, Dredd, Inx7, eEF1alpha1, Pp4-19C,
CG11807, Dpm3, Taf5, bdwf, Tmem18, anne, Oatp30B, Nrg, CG5515, msi, CG17490, mei-9, CG11857, orb-RA, CG17364, Noc1, CG2003, Pino, Vps8, Pex23, Nurf-38, Lamp1, Apc2-RA, Cdc16, CG11590,
CG13876-RA, mrva, TP53INP, B52, CG14434, Polr2A, Aven, CG1888, Akap200, Atg2, CG33217, PIG-K, EMC5, Pyroxd1, CG3437, Ufsp1, CG12213-RB, Rab40, dsd, CG14903, Bx42, Eph-RC, Rrp1, Nprl3, Sirt1,
Lrr47, fray, CG30156, dco, pes, cdc16-RA, Rassf, ctp, Mms19, CG15784, RpL38, Kap-alpha3, CG10435, CG32452, CDK2AP1, Uvrag, Eip75B, Pfdn2, Axs-RB, prage, Cap-H2, RpS23, fzr, sl, Faf2,
Hs2st, Patsas, BcDNA.GH08789, CG2685, XRCC1, Atx2, CG9147, CG2931, CG13398, CG13667-RB, TRAM, CG7120, CG31643, PolG2, CG42271, lqfR, CG8944, ric8a, Meics, CG17754-RA, Sec61beta, Tep3, CG10286, GCS1, mrn,
Galt, Sry-delta, Ephrin, Pbp95, CG13994, CG14353-RA, Cdk2, Mef2, gce, aru-RA, CG40191-RB, epsilonCOP, RpS4, MED27, Sarm, Top1, deltaCOP-RB, msl-1, osp, CG12848, CG33062, Mvb12, CG30051-RC, Pex6, PlexA,
Cap-H2-RB, CG10467-RA, ND-MWFE, shtd, CG9743, CG32066, Cp110, CG10973, Atg13, ZAP3, CG8281, Axs, sea, su(w[a]), ago, dj-1beta, gce-RA, NdufV3, CG10916, sip2, Polr2H, unc-13-RC, Pfrx-RA, asrij, Coprox,
MESK4, RpL32, CG3040, Gmppa, CG7484, Ucp4A, CG32318, car, CG31922, PCB, htk, CG12730, CHOp24, CG7183, CG18273, Rad23, CG15740, CG8568, Pex11c, RanGAP, RpL10Ab, ast, CG15740-RB, CG31495, Dhpr,
Got2, myo, Nuak, ver, Act5C, CG11076, RpL27A, Mur2B, pbl, CG6891, Pfrx, CG4617, CG10355, CG1275, CG13365, Sin1, RpS28b, abs, CG10165, mib1, MCTS1, Su(var)2-HP2, CG6511, CG32547, Xpd-RA,
mRpS23, CG31149-RA, COX6B, DnaJ-H, unc, ThrRS, Shc, MTA1-like, CenG1A, Dph2, CG15445, dnt, CG13390-RA, Mau2, EndoGI, CG7530, l(3)82Fd-RB, apolpp, CG31998-RA, Rab30, SF2, CG31998, SCCRO4, SmD1, CG1344,
meigo, CG32741-RA, Chd3, Got2-RA, GCS2beta, Nek2, px-RC, CG10576, pigs, Rab21, sdk, grp, CtsB, unc-45, CG9117, CCT6, Ptp69D, CG1628, sicily, zf30C, Gart, CG3626, Socs16D-RA, sofe, sdt-RB,
CG1703, CG9175, l(3)82Fd-RJ, CG1738, Cp110-RC, Tep2, CG31174, Dgp-1, CG32448, ttm50, CaMKII, ewg, HIPP1, CG12301, Atg4b, PNUTS, capt, mRpL11, ERp60, Atg17, Try29F, CG33977-RA, jagn, Nepl19, CG10660,
HtrA2, Psf1, gammaTub23C, NK7.1, ci, Dp1, osa, CG17574, Nuf2, PIG-S, Pgant3, CG9641, MICU3, RabGGTa, CG13876, Atet, bol, rdgBbeta, CG32767-RB, Pdhb, Pss, ZnT77C, l(3)psg2, CG42694, CG6204,
mRpL9, alien, Clc, ND-20, CG8360, CG5131, Pp2B-14D, CG9331, CG14442, CG10527, Nhe3, wap, lili, CG11597-RA, DUBAI, mRpL20, Amun, Tim8, px, CIA30, CG18476, CG12659, trc, PGAP1, CG13850,
RhoGAP71E, CG8132, mrj, mal, Fis1, sick, heph, Nf-YC, ben, Mst85C, amon, Z600, CG14645, CG14440, CG9890, app, ey, Tbc1d22, Syx16, CG11699, anon-WO0172774.138, DCTN1-p150, Sf3a1, CG7149, CkIIbeta,
Cyp12a5, CG10147, CG5001, CG13001, 4E-T, PolrMT, CG13775-RA, AMPdeam, mi, chm, ND-SGDH, Grx3, Dlic, Hibch, Nepl20, Cadps, CG31367-RA, CG10026, BOD1, Tollo, RapGAP1, IP3K2, Ndfip, CG9795, RpL5,
CG33116, Sec5, pont, Fib, beta-Spec, wts, E23, Snx21, NiPp1, Tomosyn, CG3061, LSm1, Exo70, mop, CG3552, Utx, CG11247, AnxB10, Hrb87F, mys, sordd1, CG17691-RG, Taldo, CG34330, Crag,
CG2247, rb, CG32717-RA, CG15208, rg, CG7871, CG14795, Mks1, Liprin-alpha, CG18659-RA, CG42307, CG10347, elav, CG17294, 14-3-3zeta, Cals, lgs, CG3655, Ptpa, sfl, CG13775, CG5776, xit, bmm, Rab21-RC,
spel1, Su(P), CAHbeta, Vps11, Btk, homer, CG14200-RA, CG43736, Ten-m, rdog, alpha-Cat, Ptpa-RA, fl(2)d, Vha16-1, Chchd2, Cdc27, Rme-8-RA, Karl-RB, CG32017, CG32452-RB, CG3815, CG9798, NSD, Rpn6, osi,
RhoGAP93B, fs(1)h, Ank2-RH, KLHL18, CG4972, mdu, por, Treh, MED7, Cht11, Usp7, Karl, Traf6, Eno, Sirt4, opm, dwg, exo84-RA, NdufA3, imd, CG11655, Ogg1, ph-p, Mtpbeta, CG8389,
CG34359-RC, CG42258, RecQ5, CG2972, Wdfy2, CG17691-RE, Wdr92, corolla, pad, CG33691-RB, Mpc1, Nnp-1, Rel, Lamtor5, wda, CG5254, CG12576, MagR, CG7044, CG42240-RA, Usp15-31, rdx, CG43103-RA, RpL35-RA, CG32100,
l(3)82Fd-RN, Gcn5, mtm, CG6961, bin3, scny, SLIRP1, CrebB, vir, Exo84, CG10898, Myb, Vsp37A, RpL15, ND-B16.6, Arfrp1, CG11872-RA, kdn, CG32767, GrlHz, Swip-1, CG2712, Eph, Dyrk3, Lk6,
Zw, Sec61gamma, peb, Txl, CG11870-RC, CG7728, CARPB, chm-RA, GIIIspla2, CG11398, CG33329-RB, CG31075, CG3735, CG4572, Dbp80, Slip1, loj, CG14441, CG3842, Reg-5, Reph, CG4686, Spn88Eb, sip2-RC, velo,
l(3)04053, CG32022, Ugalt, DCAF12, Paics, Hexo2, faf, CG14971, Rme-8, CG17494-RB, CG43113, tub, CSN7, l(2)k10201, CG32626-RD, CAH3, Drep4, cenB1A-RB, Bap60, Ssl1, CG6805, Art3, pix, CG32196, Nup58,
Hap40, CG14860, Tusp-RC, Rnf11, Rab5, CG5004, CG12093, HP4, Nxf3, eIF2Bbeta, CG32016-RC, Mal-A5, CG34330-RA, Non1, Ice1, KFase, cu, CG15916, rswl, CG14450, CG1265, hfw, Bulli, GPHR, CG8036,
Son, ksh, HERC2, AP-2alpha, brm, PTPMT1, Coa7, nej, CG10949, CenB1A, mod, Saf-B, GCC185, CG13667, PIP4K, CG8300, PIG-L, Dna2, CG7841, Nsf2, spi, CkIIalpha, Alg-2, Ubc6, red,
l(3)82Fd-RM, Arf4, ACSL1, bys, Xpd, CG11168-RA, CG8046, 1, TTLL12, S6KL, CG5541, CG7656, Tmf, CCHa1-R, l(1)G0320, dsd-RA, PPP1R15, CG12237, CT19744, MESK2, CG10139, CG11710, PIG-Z, CG12075, Srp14-RB,
RecQ5-RB, mus312, ABCD, Klp10A, Vps13D, RhoGAP16F, CG32685-RC, Rpp20, Patr-1, CG2540, Tim9a, Sirt6, S, elm, PPO3, mRpS24, CG3566, Spf45, Afg3l2, Bcat, Arl1, Bx, inc, Su(H), YME1L,
CG3419, Sesn, eIF4G1, prtp, Mekk1, RpLP0-like, aurA, SerT, ave, RhoGAP68F, CG8778, RhoGAP15B-RB, CG40045, Usp14, Caper, mtd, mRpL39, Unr, mRpS10, ND-ASHI, CG4496, CG15891, CG15818, Lar, Tap42,
CG13339, Taf8, CG5558, Sbds, Tif-IA, Pp2A-29B, LeuRS-m, hrm, RhoBTB, SLIRP2, Naxe, Ogdh, CG10465, CG7115, EMC2B, CG17982, CG11414, CG8142, Srp68, cm, Yeti, CG17648, CG4101, Caf1-180-RB, Pgi,
TAF1C-like, CG14523-RA, Zyx, CG31999, BcDNA.LD22679, CG18659, RpS5a, UQCR-11, CG8388, RpL31, msi-RB, CG1635, S6kII, dikar, eIF3f1, CG2126, Tango4, Polr2I, Cbp80, Prosbeta2, Vap33, Ric, Usp39, sgg, Ent2,
Hsc70-4, sbr, gw, CCKLR-17D3, Rtnl1, brat, Krn, CG7369, RhoGAP15B, CG8003, katanin-60-RA, EMC1, Apc2, CG4119, CG15317, su(sable), Ppt1, CG1582, CG17385, Fbxl4, Cbp20, CG6664, CG3777, Snrk, CG31886,
CG5958, CG12643, tefu, deltaCOP, CG42613, Papss-RD, Tusp, CtsK1, l(3)82Fd-RQ, CG9948, CG5808, Actbeta, CG12929, eIF4B, Papss, ssp2, conu, gus, anox, CG34150, CG15118, unc-13-RB, Grip84, Socs16D, CG13390,
Sptr, ZnT49B, CIAPIN1, Chro, Taf7, sud1, CG8128, Traf4, CG10747, sgl, RpL34b, Slc45-1, r2d2, Usp2, CG3587, prod, CG13086, CG42240, PlexB, ND-51, Nipped-B, Mkk4, CG2129, slim, CG4497,
Pgant6, CG6833, Slmap, Usp20-33, puml, alpha-PheRS, CG15111, Dpit47, GC1, nmdyn-D6, Ssu72, tweek, CG3165, pum, Elp5, CG12213, papi, Vps33B, Herp, CG5770, CG32032, Ttd14, BckdhB, levy, RpS3A,
CG4098, ND-AGGG, RpL15-RB, Upf1, chif, lt, CG17778, ZnT86D, CG13339-RA, CG12118, CG3740, LSm-4, Cnx99A, Zip102B, Tango5, CG3085, Arp10, CG40045-RA, CG15435, Arpc2, ebi, CG9288, MED26, Rbp1-like, CG10418,
RabX1, Ank2, CG14235-RA, CG40191, CG41378, nonC, CG42724, CG14339, pie, CG2258, CG12081, Pex11, Cox17, CG1809, Hydr1

Transcription factor: woc (without children)
